Organism: Sus scrofa
Source: Gene Ontology annotations
Aspect: biological process
Evidence codes: IEA electronic annotation

Genes annotated directly: involved in, IEA (6):
CARMIL1, SLC16A9, SLC17A3, SLC22A11, SLC22A12, SLC2A9

Further genes annotated to more specific terms (3):
- PRPS1 (phosphoribosyl pyrophosphate synthetase 1)
- UOX
- URAD (ureidoimidazoline (2-oxo-4-hydroxy-4-carboxy-5-) decarboxylase)

GO term: urate metabolic process
The chemical reactions and pathways involving urate, the anion of uric acid, 2,6,8-trioxypurine, the end product of purine metabolism in certain mammals and the main excretory product in uricotelic animals.
Identifier: GO:0046415
Synonyms: urate metabolism
Parent terms: is a small molecule metabolic process; is a purine-containing compound metabolic process
Child terms with annotated genes: urate catabolic process (2); urate biosynthetic process (1)
